# peeling skin syndrome 5

Organism: Homo sapiens
Source: Rat Genome Database disease ontology annotations
Evidence codes: IAGP association of genotype and phenotype

A peeling skin syndrome that has material basis in homozygous mutation in the SERPINB8 gene on chromosome 18q22.1.

Genes annotated directly (1):
- SERPINB8 (serpin family B member 8): IAGP from OMIM; IAGP from ClinVar PMID:25741868; IAGP from ClinVar PMID:27476651; 1 more

Identifier: DOID:0070524
Synonyms: PSS5; SERPINB8-RELATED CONDITION
Parent terms: is a peeling skin syndrome
